# ignacio bed

Organism: Homo sapiens
Source: Enrichr library Enrichr Users Contributed Lists 2020
Set type: gene lists contributed by users
Resource: https://maayanlab.cloud/Enrichr

Genes (1566):
ABAT, ABCB9, ABCF1, ABHD17C, ABT1, ACAP1, ACCS, ACER1, ACOT1, ACOT2, ACOT7, ACP5, ADA, ADAM17, ADAM33, ADAMTS8, ADARB1, ADCK5, ADGRE2, ADGRE5, ADIPOQ, ADPGK, ADSL, AFAP1L2, AFG3L2,
AFM, AGFG2, AGO3, AGPAT2, AHCTF1, AHNAK, AIFM2, AKR1B10, AKR1B15, ALAD, ALDH18A1, ALDH1B1, ALDH6A1, ALDH8A1, ALKAL2, ANAPC5, ANGPTL2, ANKRD13D, ANKRD24, ANKS1A, ANO8, ANXA13, ANXA2, ANXA2P2, ANXA6,
AOC1, AP2A1, APCDD1, APEH, APLP2, APMAP, APOBEC1, APOL1, APOL2, APOL3, APOL4, AQP3, AQP7, AQP7B, AQP7P3, ARF6, ARFGAP1, ARFGAP2, ARFGEF2, ARHGEF10, ARHGEF15, ARHGEF18, ARHGEF19, ARMC10, ARPC1A,
ASB16, ASCL5, ASGR1, ASGR2, ASIC2, ASIC3, ASPG, ASPHD1, ASRGL1, ATAD2B, ATG4D, ATL3, ATP1A1, ATP2B4, ATP6V1C2, ATP8B5P, ATRIP, ATRX, ATXN7L1, AUH, AXDND1, B3GALT6, B3GLCT, B3GNT4, B4GALNT4,
B9D2, BACH1, BBOF1, BBS1, BCAT1, BCAT2, BCKDHB, BDH1, BICRAL, BIN2, BIN3, BIRC3, BLNK, BLOC1S2, BMP10, BNIPL, BORCS6, BRI3, BRIP1, BTN2A1, BTN2A2, BTN2A3P, C1QBP, C1S, C2,
C2CD4C, CA14, CA4, CABLES2, CABP2, CAD, CADM4, CALHM2, CALM1, CALML5, CAMKK2, CAMSAP1, CAMSAP3, CAPRIN1, CARD14, CATSPER1, CATSPERB, CATSPERH, CBARP, CBLN1, CBLN2, CBX4, CBX8, CC2D1B, CCAR2,
CCDC117, CCDC40, CCDC43, CCDC8, CCIN, CCKBR, CCL18, CCL19, CCL21, CCL27, CCL3, CCL3L1, CCL3L3, CCL4, CCL4L1, CCL4L2, CCL5, CCM2, CCR3, CCS, CCZ1, CCZ1B, CD14, CD160, CD1D,
CD27, CD2BP2, CD4, CD40, CD46, CD5L, CD74, CD8A, CDA, CDC23, CDC25B, CDC34, CDC5L, CDC6, CDH11, CDH24, CDHR2, CDK11A, CDK11B, CDK5R1, CDK5R2, CEACAM19, CEACAM20, CEACAM3, CEACAM4,
CEBPE, CELA1, CELA3A, CELA3B, CENPM, CEP164, CEP192, CEP295NL, CEP41, CEP97, CETN1, CETN2, CFAP161, CFAP58, CGN, CGREF1, CHMP3, CHRFAM7A, CHRNA4, CHRNA7, CHRNE, CHST14, CHST15, CHUK, CIB4,
CIDEA, CIMAP1C, CIMAP1D, CIMIP2B, CIMIP4, CITED4, CLDN20, CLEC2D, CLEC4A, CLEC4G, CLIC3, CLIP3, CLMN, CLPS, CLPTM1, CMTM2, CMTM5, CNFN, CNOT12, CNOT6, CNOT6L, CNPY3, CNTD1, CNTFR, COA3,
COA6, COL11A2, COL13A1, COL19A1, COL2A1, COL6A3, COL6A4P1, COL6A4P2, COL6A5, COX8A, CPA2, CPNE2, CPSF4L, CPXM1, CREB3, CREBL2, CRHR1, CRK, CRLF1, CRNN, CRY1, CSF1, CSF1R, CSF2, CSF3,
CSMD1, CSRP3, CST7, CSTB, CTBP1, CTBP2, CTDNEP1, CTIF, CUL9, CXCL1, CXCL17, CXCL2, CXCL3, CYB561D1, CYP1A1, CYP21A1P, CYP21A2, CYP2B6, CYP2T1P, CYP3A43, CYP3A5, CYP4F3, CYP8B1, CYTH2, CYTH4,
DAB2IP, DACT1, DACT3, DAGLA, DAND5, DAZ1, DAZ2, DAZ3, DAZ4, DAZAP2, DAZL, DBNDD2, DCAF15, DCAF5, DCAKD, DCST2, DCTN1, DDB1, DDB2, DDO, DDX25, DDX41, DDX50, DEFB116, DEFB124,
DEFB126, DEFB4A, DEFB4B, DENND4B, DGCR8, DHRSX, DHX16, DHX36, DIP2C, DLG1, DLGAP5, DLL3, DMBX1, DNAAF5, DNAJC18, DNAJC22, DNAJC27, DNASE2, DNHD1, DNMBP, DNMT1, DNPEP, DOCK1, DOK7, DPF1,
DPM2, DPY30, DPYSL2, DPYSL4, DRAM2, DRC3, DSCAM, DSN1, DUS3L, DUSP23, DVL2, DXO, E2F6, ECHDC1, ECHDC2, EDEM2, EFCAB3, EFNA1, EFNB3, EFS, EIF2AK1, EIF3D, EIF3L, EIF4EBP1, EIF4EBP3,
ELAVL2, ELMO2, ELOVL3, ELP3, EML1, EMX1, ENO4, ENPP7, EPHB4, EPHB6, EPN1, EPO, EPPIN, EPPIN-WFDC6, ERCC2, ERGIC1, ERICH4, ERMP1, ESPN, ESYT1, ETHE1, EVI5L, EVX1, EXOC3L2, EXOSC3,
FAAH, FAM107B, FAM110C, FAM110D, FAM149B1, FAM156A, FAM156B, FAM162A, FAM168B, FAM216B, FAM219A, FAM3B, FAM53A, FAM78B, FANCG, FASTKD5, FBLN1, FBRS, FBXL13, FBXL7, FBXO10, FBXO46, FBXW4, FBXW5, FCGR2A,
FCGR2B, FCGR2C, FCRL3, FCRL5, FDFT1, FEM1A, FFAR4, FGF8, FIGLA, FLOT1, FLOT2, FMOD, FNBP1, FNDC11, FOCAD, FOXI3, FOXO3, FRMD8, FRMD8P1, FRMPD1, FXR2, GABRP, GAL3ST3, GALK1, GALNT6,
GALR3, GAMT, GAS2L1, GAS2L3, GATA1, GATA5, GBX2, GCAT, GDF10, GDF15, GFM1, GHDC, GHRL, GIGYF1, GIGYF2, GIMAP5, GIPC3, GJA8, GJB1, GJC3, GLYCAM1, GMEB2, GMNN, GNA11, GNA15,
GNB3, GOLGA1, GOLPH3, GOLPH3L, GOT1, GP1BB, GP2, GP5, GPATCH4, GPI, GPR26, GPR37L1, GPR84, GPT, GRB10, GRK2, GRK6, GRM6, GRPEL2, GTF2F2, GTF2H2, GTF2H2C, GTF2H2C_2, GTF2IRD1, GTF3C2,
GTPBP2, GTPBP6, GUCY2C, GVINP1, HABP4, HAUS8, HAVCR2, HAX1, HBEGF, HCRT, HDHD3, HELT, HGFAC, HILPDA, HINT2, HIRA, HMX2, HMX3, HNRNPUL1, HOMER2, HOMEZ, HOTTIP, HOXA1, HOXC6, HOXC8,
HOXC9, HRH1, HRK, HRNR, HSCB, HSD3B1, HSD3B2, HSDL2, HSP90AA1, HSP90AA4P, HSPA12B, HSPA1A, HSPA1B, HSPB1, HUS1B, HYAL2, IAH1, IER3, IER5L, IFFO2, IFNK, IFNLR1, IFT172, IFT27, IFT46,
IGF2BP2, IGF2BP3, IGFBPL1, IGFL2, IGFL3, IGFL4, IGSF10, IL11RA, IL12RB1, IL17RD, IL1A, IL2RB, IL33, IL34, IL6R, INF2, INO80E, INPP5K, INSL6, IP6K1, IQCB1, IQCF1, IQSEC3, IRAK1, IRF2BP1,
IRF7, ISCA2, ITGA2B, ITGA5, ITGAE, ITGAM, ITGB4, ITIH2, ITIH3, ITPK1, ITPKA, ITPKB, ITPKC, JOSD2, JRK, KBTBD12, KCNH1, KCNH3, KCNIP2, KCNK15, KCNK16, KCNK7, KCNN3, KCTD11, KCTD20,
KDM3B, KDM6B, KEAP1, KIAA1549, KIF24, KIF3B, KIF7, KIF9, KIFC1, KIR2DL1, KIR2DL2, KIR2DL3, KIR2DL4, KIR2DL5A, KIR2DL5B, KIR2DP1, KIR2DS1, KIR2DS2, KIR2DS3, KIR2DS4, KIR2DS5, KIR3DL1, KIR3DL2, KIR3DL3, KIR3DP1,
KIR3DS1, KLF11, KLF2, KLF6, KLHDC8B, KLRG2, KMT5C, KNTC1, KRT18, KRT2, KRT222, KRT25, KRT35, KRT36, KRT6A, KRT6B, KRT6C, KRT74, KRT77, KRT79, KRT81, KRTAP19-3, KRTAP9-2, KRTAP9-3, KRTAP9-4,
KRTAP9-6, KRTAP9-7, KRTAP9-8, KRTAP9-9, KRTCAP2, KRTCAP3, LACC1, LALBA, LAMB2, LAMTOR4, LAMTOR5, LBX1, LCAT, LCE1B, LCE1C, LCE1E, LCE1F, LCN10, LCN2, LCN9, LENEP, LENG1, LETM1, LETMD1, LGALS3BP,
LIG1, LIN54, LINC02210-CRHR1, LINGO4, LIPA, LIPK, LMNTD2, LMTK3, LMX1A, LPAR2, LPAR5, LPIN2, LRRC10B, LRRC14B, LRRC28, LRRC3C, LRRC43, LRRC4B, LRRC55, LRRC8A, LSM2, LY6G5B, LY6G5C, LY75, LY75-CD302,
LYSMD4, LZTS1, MAF, MAGIX, MAML1, MAN2B1, MAP1S, MAP3K10, MAP3K11, MAP3K13, MAP3K14, MAP3K2, MAP3K21, MAP7D1, MAPK15, MAPK6, MAPRE1, MARK4, MAST3, MATN4, MCF2L, MCM3, MCM7, MCOLN3, MCUR1,
MDC1, MED17, MED24, MEGF8, MEN1, MEP1A, METTL27, MFSD12, MGAM2, MGRN1, MICA, MICALL1, MICALL2, MICB, MIER2, MIER3, MILR1, MIR124-3, MIR152, MIR205, MIR208A, MIR339, MIR497, MIR511, MIR543,
MIR761, MIR98, MIRLET7G, MISP3, MKNK2, MLH1, MLH3, MMP21, MMP24, MMRN2, MMS19, MOCS3, MORF4L1, MOS, MRGBP, MRI1, MRM2, MROH5, MROH8, MRPL17, MRPL40, MRPS10, MRPS21, MSANTD3-TMEFF1, MSS51,
MTA1, MTAP, MTCH2, MTCL3, MTHFD1L, MTHFD2, MUC1, MUC16, MUC4, MUC5B, MYH3, MYH6, MYL4, MYLK2, MYO18A, MYO1H, MYOG, MYOM1, MYOM2, NAGLU, NAIF1, NAPG, NAV2, NBEAL2, NBR1,
NCAPH, NCBP3, NCK2, NCS1, NDC1, NDUFAB1, NDUFS7, NECTIN1, NEK11, NEO1, NEURL2, NFATC2IP, NFE2L2, NFE2L3, NFX1, NHEJ1, NINJ1, NINL, NISCH, NKD2, NKX6-3, NLRP6, NME1-NME2, NME2, NME2P1,
NMRK2, NMU, NOL10, NOP56, NOSIP, NOTCH4, NOVA2, NOX1, NPC1L1, NPR2, NR1D1, NR2E3, NRBP1, NRN1L, NRXN3, NT5C1A, NTAN1, NTSR1, NUAK2, NUDCD3, NUDT14, NUDT16L1, NUMBL, NUTM2A, NUTM2B,
NUTM2D, NUTM2E, NUTM2F, NUTM2G, NXF2, NXF2B, NYAP1, OGG1, ONECUT2, ONECUT3, OPA3, OPN1LW, OPN1MW, OPN1MW2, OPN1MW3, OPTC, OR10J1, OR10J3, OR10K2, OR10T2, OR10X1, OR1D2, OR1D4, OR1D5, OR1I1,
OR2A25, OR2AT4, OR2F1, OR2F2, OR2H2, OR2J1, OR2J2, OR2J3, OR2V2, OR2W1, OR4C11, OR4C16, OR4D10, OR4E1, OR51I2, OR52B2, OR52E6, OR52E8, OR52W1, OR56A5, OR5H1, OR5H15, OR5H2, OR5H8, OR5J2,
OR5P2, OR6B1, OR6C2, OR6C6, OR6C65, OR6C76, OR6P1, OR6S1, OR6Y1, OR7A10, OR7A17, OR7C1, OR7C2, OR8B2, OR8B3, OR8B8, OR8G5, ORAI2, OSTM1, P2RX3, P2RX7, P2RY6, P4HA1, P4HTM, PA2G4,
PABPN1, PACS1, PACSIN2, PAK1, PANX3, PAQR6, PARN, PARP12, PATE2, PBX1, PBX4, PCBD1, PCBP4, PCDHB10, PCDHB13, PCDHB16, PCDHB4, PCDHB5, PCDHB8, PCDHB9, PCDHGA8, PCDHGA9, PCNX3, PDCD1LG2, PDCD6,
PDE1B, PDE5A, PDE6B, PDLIM4, PDRG1, PDXDC1, PDXDC2P, PDXK, PDZD7, PEX19, PFDN1, PFN1, PGBD1, PGBD2, PGD, PHF1, PHLDB1, PHLDB3, PHTF1, PI4KA, PIGM, PIGO, PIGU, PIGV, PIK3AP1,
PIK3R4, PILRB, PIN4, PIPOX, PITX3, PKP1, PKP3, PLA2G2C, PLA2G4C, PLAA, PLEKHA4, PLEKHB1, PLEKHH2, PLEKHM2, PLIN3, PMVK, PNLIPRP2, PNMA8B, PNPLA6, POLA2, POLD3, POLE3, POLM, POLRMT, POM121,
POM121B, POM121C, PPIL1, PPM1N, PPP1R12C, PPP1R13L, PPP1R18, PPP1R1A, PPP1R3C, PPP1R8, PPP2R1A, PPP2R3A, PPRC1, PPTC7, PPY, PRADC1, PRB1, PRB2, PRB3, PRB4, PRC1, PRDM15, PRH1, PRH2, PRLHR,
PRMT7, PROP1, PRPF8, PRPSAP1, PRR12, PRR14, PRR9, PRRT1, PRRX2, PRSS16, PRSS33, PRSS36, PRTN3, PSD, PSKH1, PSMB5, PSORS1C2, PTGFRN, PTPN12, PUS10, PWP2, PXN, QRICH1, R3HCC1L, RAB12,
RAB22A, RAB24, RAB31, RAB43, RAB5B, RAD9A, RAD9B, RALGPS1, RANBP2, RARRES2, RBFOX3, RBM14, RBM14-RBM4, RBM3, RBM4B, RBP2, RCAN3, RCN3, RDM1, REC114, REEP5, REPIN1, RETREG1, REV1, REXO5,
RFPL1, RFPL2, RFPL3, RFPL4A, RFPL4AL1, RFX1, RGCC, RGL2, RGL3, RHBDD2, RHBDF2, RHEB, RHOA, RHOT1, RIIAD1, RIMBP2, RIMKLB, RIPK1, RLF, RMND5A, RNASE9, RNASEH2C, RNF103-CHMP3, RNF130, RNF144B,
RNF38, RNF8, RNH1, ROBO3, ROMO1, ROPN1L, RPA3, RPAP1, RPH3AL, RPL18, RPP25L, RPRD2, RPS14, RPS16, RPS19, RPS19BP1, RPS26, RPS26P11, RRAGC, RRP36, RRP9, RSPH1, RSPH10B, RSPH10B2, RSPH4A,
RSRC2, RTN3, RTP1, RUMY1, RUMY2, RUMY3, RUMY4, RWDD1, S100A11, S100A2, S100A5, S100A6, S100A7, S100A7A, S100A7P3, S100A8, S100PBP, S1PR5, SAA1, SAA2, SAE1, SAFB, SAMHD1, SARNP, SBK1,
SBK2, SBK3, SCAF11, SCAF4, SCAMP4, SCARB2, SCFD1, SCGB1C1, SCGB1C2, SCIMP, SCN8A, SCP2, SDHA, SDHAF1, SDR16C5, SEC22B, SEC24D, SEC31B, SEMA4G, SEMG1, SEMG2, SERINC3, SERPINA1, SERPINF1, SERTAD1,
SERTAD3, SETX, SF3A2, SFTPD, SFXN4, SGF29, SH2D6, SH3BGRL3, SHANK2, SHC2, SHISA4, SHISA7, SIAH1, SIGMAR1, SIK2, SIMC1, SIPA1L1, SIRT1, SLAMF1, SLC11A2, SLC13A5, SLC15A5, SLC17A3, SLC17A9, SLC18A2,
SLC1A6, SLC22A7, SLC23A3, SLC24A2, SLC25A14, SLC25A2, SLC25A35, SLC25A44, SLC26A3, SLC29A2, SLC29A4, SLC2A4, SLC30A2, SLC31A2, SLC34A1, SLC35C1, SLC36A4, SLC38A1, SLC39A3, SLC43A1, SLC4A5, SLC4A8, SLC5A10, SLC6A17, SLC75A1,
SLC9A3, SLFN11, SLFN13, SLPI, SLX4, SMAP1, SMC6, SMIM14, SMPD1, SMR3A, SMURF2, SNAPC3, SNTA1, SNX27, SNX29, SNX29P2, SOAT1, SOD1, SORBS1, SOX13, SP100, SP2, SPA17, SPAG8, SPATA24,
SPATA31F1, SPATA31F2P, SPATS1, SPATS2, SPEM1, SPG21, SPIB, SPIC, SPIN1, SPNS2, SPNS3, SPON2, SPRED1, SPTBN2, SPTBN4, SPTLC3, SPTSSA, SPZ1, SRF, SRMS, SRR, SSU72, SSUH2, SSX1, SSX2,
SSX2B, SSX3, SSX4, SSX4B, SSX5, SSX6P, SSX7, SSX8P, SSX9P, ST3GAL3, ST6GALNAC1, STAG3, STAMBPL1, STARD3, STARD8, STK11, STK4, STRN4, STX1B, STXBP2, SUCNR1, SULT2A1, SUSD1, SUV39H1, SUV39H2,
SVIL, SYNGAP1, SYNM, SYP, SYT12, SYT7, TAAR1, TACC1, TADA3, TAF15, TAF6L, TANGO6, TAOK2, TAPBP, TARM1, TAS2R16, TAS2R19, TAS2R20, TAS2R30, TAS2R31, TAS2R33, TAS2R36, TAS2R43, TAS2R45, TAS2R46,
TAS2R50, TBC1D2, TBC1D24, TBX1, TBX21, TCAF1, TCAF2, TCAF2C, TCF12, TCF15, TCP11L2, TCTN3, TECR, TEKT1, TEKT2, TEKTL1, TET1, TET3, TFAP4, THEM4, THOP1, TIAL1, TICAM1, TIE1, TIGD3,
TIPIN, TJAP1, TJP3, TK2, TLL2, TM7SF2, TMCO5A, TMED11P, TMED4, TMED7, TMED7-TICAM2, TMEFF1, TMEM107, TMEM11, TMEM14A, TMEM150A, TMEM150B, TMEM151B, TMEM156, TMEM169, TMEM175, TMEM202, TMEM212, TMEM219, TMEM248,
TMEM250, TMEM259, TMEM41A, TMEM80, TMPRSS12, TMPRSS13, TMPRSS9, TMT1A, TNFRSF10A, TNFRSF10B, TNFRSF10C, TNFRSF10D, TNFRSF4, TNFSF10, TNFSF12, TNFSF12-TNFSF13, TNFSF14, TNIP1, TNIP2, TNK1, TNKS2, TNNT2, TNRC6B, TNXA, TNXB,
TOP1MT, TOP2A, TOR1B, TP53, TPCN2, TPGS1, TPM3, TPPP, TPRG1, TPSG1, TPX2, TRAF3, TRAF3IP3, TRAIP, TRAPPC10, TREH, TREM1, TREM2, TRIM31, TRIM33, TRIM35, TRIM43, TRIM43B, TRIM46, TRIM47,
TRIM49, TRIM49B, TRIM49C, TRIM49D1, TRIM49D2, TRIM51, TRIM51G, TRIM64, TRIM64B, TRIM64C, TRIM66, TRIM77, TRIP13, TRMT10B, TRNAU1AP, TRPC1, TRPC2, TRPV1, TRPV3, TSPAN14, TTBK2, TTC1, TTC16, TTC36, TTLL3,
TTYH2, TUBAL3, TUBB6, TUBG1, TUNAR, TUSC2, TXLNA, TXNDC2, TYRO3, UBB, UBE2I, UBE2R2, UBQLN4, UBR2, UBXN2A, UEVLD, ULBP1, ULBP2, ULBP3, UNC5A, UQCC2, UROC1, USP37, USP49, UVSSA,
VAMP1, VASP, VCP, VCPIP1, VDR, VPS28, VPS37C, VPS45, VPS4A, VPS53, VRK3, VRTN, VWA5A, VWA7, WAPL, WASHC4, WDR18, WDR6, WDTC1, WFDC12, WNT10A, ZAN, ZBTB14, ZBTB16, ZBTB18,
ZBTB41, ZBTB7B, ZC3H11A, ZC3H11B, ZC3H18, ZCCHC14, ZDHHC11, ZDHHC11B, ZDHHC6, ZFAND2B, ZFP57, ZFPM1, ZFYVE27, ZKSCAN5, ZKSCAN7, ZMIZ2, ZMYM5, ZMYM6, ZNF106, ZNF117, ZNF180, ZNF221, ZNF267, ZNF274, ZNF284,
ZNF287, ZNF316, ZNF318, ZNF354A, ZNF354B, ZNF385A, ZNF445, ZNF473, ZNF486, ZNF490, ZNF506, ZNF580, ZNF595, ZNF609, ZNF628, ZNF679, ZNF708, ZNF716, ZNF718, ZNF722, ZNF726, ZNF728, ZNF732, ZNF735, ZNF746,
ZNF777, ZNF800, ZNF836, ZNF841, ZNF852, ZNF878, ZNF880, ZNF90, ZPBP2, ZSCAN12, ZSCAN21, ZSCAN25, ZSCAN5A, ZSCAN5B, ZSCAN5C, ZSCAN5DP
